Organism: Mus musculus
Source: Gene Ontology annotations (part 1 of 2)
Aspect: biological process
Further genes annotated only to more specific terms: 1097
Evidence codes: IBA biological aspect of ancestor; IC inferred by curator; IDA direct assay; IEA electronic annotation; IGI genetic interaction; IMP mutant phenotype; ISA sequence alignment; ISO sequence orthology; ISS sequence or structural similarity; NAS non-traceable author statement; TAS traceable author statement

Genes annotated directly (284):
- Stra8: involved in, IMP PMID:32032549
- Rfx2: involved in, IMP PMID:26162102; IMP PMID:26853561; IBA; ISO
- Cited2: acts upstream of or within, IDA PMID:15475956
- H1f4 (H1.4 linker histone, cluster member): acts upstream of or within, IMP PMID:22701719
- Mbd2: involved in, ISO; IEA
- Elf2: involved in, IEA; ISS; IBA; ISO
- Foxp3: acts upstream of or within, IGI with Gata3 (has input Il5) PMID:18997793 | involved in, ISS; IBA; IEA; ISO
- Rfx4 (regulatory factor X, 4 (influences HLA class II expression)): acts upstream of or within, IDA (has input Cx3cl1) PMID:18218630 | involved in, IBA
- Nipbl: involved in, IMP PMID:28041881
- Dpf1: involved in, NAS PMID:17920018
- Mypop: acts upstream of or within, IGI with Pfn1 PMID:15615774 | involved in, IBA
- Smarca4: involved in, NAS PMID:11263494; NAS PMID:17340523; NAS PMID:17920018; NAS PMID:18809673; 1 more
- Nr2f2: acts upstream of or within, IDA PMID:19796622
- Tcf7: acts upstream of or within, IDA PMID:12235125 | involved in, IBA
- Wnt10b: acts upstream of or within, IDA PMID:18155657
- Lmo4: acts upstream of or within, IDA PMID:9860983
- Smarcd1: involved in, NAS PMID:11263494; NAS PMID:17340523; NAS PMID:17920018; NAS PMID:18809673; 2 more
- Tbl1x: acts upstream of or within, IGI with Barx2 PMID:15728386
- Brd2: involved in, IDA PMID:28262505; ISO
- Irx4 (Iroquois homeobox 4): acts upstream of or within, ISS PMID:10625552 | involved in, IBA
- Nkx2-5: acts upstream of or within, IDA (has input Myocd) PMID:14645532 | involved in, IBA
- Ascl1: acts upstream of or within, IDA PMID:19796622 | involved in, IDA PMID:24243019; IEA
- Hey2: acts upstream of or within, ISS PMID:10588864
- Foxa3: involved in, IMP PMID:17488644; IBA
- Cebpa: acts upstream of or within, IDA PMID:18632661 | involved in, IDA (has input Adipoq) PMID:17090532; IBA
- Arid1a: involved in, NAS PMID:11263494; NAS PMID:17340523; NAS PMID:17920018; NAS PMID:18809673; 1 more
- Hif1a: acts upstream of or within, IGI with Epas1 (part of response to oxidative stress) PMID:12832481; IMP (part of response to oxidative stress; occurs in fibroblast; has input Vegfa) PMID:12832481 | involved in, IBA
- Isx: acts upstream of or within, IMP (has input Bco1) PMID:18093975 | involved in, IBA
- Sox7: acts upstream of or within, IDA PMID:15082719
- Med17: acts upstream of or within, ISO | involved in, IEA; IBA
- Hmgn2: acts upstream of or within, IMP PMID:21278158
- Eomes: acts upstream of or within, IDA PMID:19796622 | involved in, IBA
- Ss18: involved in, NAS PMID:29374058
- Rxra: acts upstream of or within, IGI with Nr1h2 PMID:7760852; IGI with Nr1h4 PMID:7760852
- E2f4: acts upstream of or within, IDA (part of G1/S transition of mitotic cell cycle; has input Pola1) PMID:11004506; IGI with E2f6 (part of G1/S transition of mitotic cell cycle) PMID:15574595 | involved in, IDA (part of UV-damage excision repair; has input Ercc1) PMID:19644500; IDA (part of UV-damage excision repair; has input Xpc) PMID:19644500; IMP (part of UV-damage excision repair; has input Xpc) PMID:19644500; IEA; 1 more
- Pias2: acts upstream of or within, IDA PMID:9256341 | involved in, IBA
- Dpf2: involved in, NAS PMID:18809673
- T: acts upstream of or within, IDA PMID:7588606 | involved in, IBA
- Fos: involved in, NAS PMID:9510247; IEA; IBA; ISO
- Zfp36: acts upstream of or within, IGI with Mir466l PMID:20410487
- Ascl3: acts upstream of or within, IDA PMID:11784080
- Jmjd8: acts upstream of or within, IMP PMID:34957483
- Otx2: acts upstream of or within, IDA PMID:15105370 | involved in, IBA
- Bcl7a: involved in, NAS PMID:18809673; NAS PMID:29374058
- Glo1 (glyoxalase 1): acts upstream of or within, IDA PMID:17670746
- Mapk14: involved in, IMP PMID:22847234
- Otx1: acts upstream of or within, IDA PMID:15105370 | involved in, IBA
- Sp7: acts upstream of or within, IDA PMID:11792318 | involved in, IBA
- Msx3: acts upstream of or within, IDA (has input Msx1) PMID:15663180 | involved in, IBA; IEA
- Smarcd3: involved in, NAS PMID:11263494; NAS PMID:17340523; NAS PMID:17920018; IBA; 1 more
- Myod1 (myogenic differentiation 1): acts upstream of or within, IDA PMID:19796622 | involved in, IBA
- Fev: involved in, NAS (has input Gch1; has input Gchfr; has input Qdpr) PMID:25642596; IEA; IBA
- Actl6a: involved in, NAS PMID:11263494; NAS PMID:17340523; NAS PMID:18809673; NAS PMID:29374058; 1 more
- Hhex: acts upstream of or within, IMP (has input Bmp2) PMID:21445260; IMP (has input Nodal) PMID:21445260; IMP (has input Wnt3) PMID:21445260 | involved in, IBA
- Xbp1: involved in, IDA PMID:23623498
- Tlx2: acts upstream of or within, ISA PMID:8099440 | involved in, IBA
- Lime1: acts upstream of or within, IMP PMID:16249387
- H1f2: acts upstream of or within, IMP PMID:22701719
- Dpf3: involved in, NAS PMID:11263494; NAS PMID:17920018
- Ehmt2: acts upstream of or within, IMP PMID:17599069
- Ambra1: involved in, IDA PMID:32616651
- Snai1: acts upstream of or within, IGI with Ascl2 PMID:9676199; IGI with Tcf3 PMID:9676199
- Arid2: involved in, NAS PMID:18809673
- Atf5: acts upstream of or within, IDA PMID:10777215 | involved in, IBA
- E2f6: acts upstream of or within, IGI with E2f4 (part of G1/S transition of mitotic cell cycle) PMID:15574595 | involved in, IEA; IBA
- Pdlim1: acts upstream of or within, IDA PMID:12464179
- Jun: involved in, NAS PMID:9510247; IEA; ISO
- Foxo1 (forkhead box O1): involved in, IDA (has input Adipoq) PMID:17090532; IBA; ISO; IEA
- Zfp395: acts upstream of or within, IDA PMID:17693064; ISO | involved in, IBA
- Notch1: acts upstream of or within, IGI with Rbpj (has input Gata2) PMID:15689374; IMP PMID:25535395 | involved in, IMP (part of cardiac muscle cell myoblast differentiation) PMID:20007915
- Thrb: acts upstream of or within, IGI with Ncor1 PMID:19052228
- Ifi204: acts upstream of or within, IDA PMID:15557274
- Klf4: acts upstream of or within, IDA PMID:19796622 | involved in, IBA
- Lmx1b: acts upstream of or within, IDA (has input Phox2a) PMID:21752929 | involved in, IBA
- Onecut1: acts upstream of or within, IMP (regulates transcription by RNA polymerase II; has input Spint1) PMID:12874218; IMP (regulates transcription by RNA polymerase II; has input F12) PMID:12874218 | involved in, IBA
- Mir466l: acts upstream of or within, IGI with Zfp36 PMID:20410487
- Tal1: involved in, IDA PMID:19497860; IEA; IBA
- Max: involved in, IDA PMID:8521822; IEA
- Nfatc2: involved in, NAS PMID:9510247
- Gata4: acts upstream of or within, IDA PMID:12606418; IDA PMID:14978031; IDA PMID:15082719; IDA PMID:8007990; 1 more | involved in, IEA
- Kat2b: involved in, ISS
- Jmy: acts upstream of or within, IDA PMID:10518217 | involved in, TAS PMID:10518217
- Mafb: acts upstream of or within, IDA PMID:12701106 | involved in, IBA
- Glis2: acts upstream of or within, IMP (occurs in metanephros) PMID:18227149; IMP (occurs in metanephros; happens during kidney development) PMID:18227149; ISS PMID:11262234
- Phox2b: acts upstream of or within, IDA PMID:32094113; ISO PMID:32094113 | involved in, IBA
- Evx1: acts upstream of or within, IMP (part of ventral spinal cord interneuron specification; regulates transcription by RNA polymerase II) PMID:11239430 | involved in, IBA
- Jdp2: acts upstream of or within negative effect, IDA PMID:11231009 | involved in, IEA; IBA
- Prdm1: acts upstream of or within, IMP (occurs in retinal bipolar neuron; has input Gsg1; has input Trnp1; has input Slitrk6; has input Tmem215) PMID:28199486 | involved in, IBA
- Cebpb: involved in, IMP (part of positive regulation of fat cell differentiation) PMID:19324970; IBA; IEA; ISO
- Zfp609: involved in, IMP PMID:28041881; IBA
- Ezh2: acts upstream of or within, IMP (occurs in skeletal muscle satellite cell) PMID:21498568
- Cul3 (cullin 3): acts upstream of or within, IGI with Bcl6 PMID:24863065
- Pbx4: involved in, IC PMID:17875925
- Hmgb2: acts upstream of or within, IDA PMID:7720710 | involved in, ISS; IEA; ISO
- Kat5: acts upstream of or within, IDA PMID:12464179
- Lef1: acts upstream of or within, IDA (has input Ncam1) PMID:11696550 | involved in, IBA
- Twist2: acts upstream of or within, IDA PMID:7589808 | involved in, IBA; IEA
- Hnf1a: acts upstream of or within, IGI with Hnf4a PMID:22589549; IDA (has input G6pc1) PMID:9689059 | involved in, IEA; IBA; ISO
- Esx1: acts upstream of or within, IDA PMID:19796622
- Hmgn1: acts upstream of or within, IMP PMID:21278158
- Srebf1: involved in, IMP PMID:21531336; IDA PMID:8833906; IDA PMID:9062341; IBA; 2 more
- Spi1 (Spi-1 proto-oncogene): acts upstream of or within, IDA (has input Itgb2; has input Itgb2l) PMID:16735694; IDA PMID:19796622 | involved in, IEA; IBA
- Ankrd2: acts upstream of or within, ISO (part of response to oxidative stress) | involved in, IBA
- Phf10: involved in, NAS PMID:17340523; NAS PMID:18809673; IBA
- Rbpj: acts upstream of or within, IGI with Notch1 (has input Gata2) PMID:15689374 | involved in, IMP (part of cardiac muscle cell myoblast differentiation) PMID:21311046; IEA
- Cks2: acts upstream of or within, IGI with Cks1b PMID:18625720
- Pax6: acts upstream of or within, IMP PMID:19521500; IMP (part of spinal cord motor neuron cell fate specification; regulates transcription by RNA polymerase II) PMID:9230312; IMP (part of ventral spinal cord interneuron specification; regulates transcription by RNA polymerase II) PMID:9230312; IMP (part of somatic motor neuron fate commitment; regulates transcription by RNA polymerase II) PMID:9230312; 1 more | involved in, IBA
- Rhoa: acts upstream of or within, IDA PMID:18332105
- Dbx1: acts upstream of or within, IMP PMID:20081190; ISO PMID:20081190 | involved in, IBA
- Foxk1 (forkhead box K1): acts upstream of or within, IDA PMID:9271401 | involved in, IDA PMID:9271401; IBA
- Heyl: acts upstream of or within, ISS PMID:10588864
- Ncor1: acts upstream of or within, IGI with Thrb PMID:19052228
- Fhl2: acts upstream of or within, IDA (has input Nr0b1) PMID:12151099
- Hoxa1 (homeobox A1): acts upstream of or within, IDA PMID:15465489 | involved in, IEA; IBA
- Sod2: acts upstream of or within, IDA PMID:17670746 | involved in, ISS; IEA; ISO
- Pknox1: acts upstream of or within, IDA PMID:10373562 | involved in, TAS PMID:17875925
- Ctnnb1 (catenin beta 1): acts upstream of or within, IDA PMID:12235125; IDA PMID:12464179; IMP (has input Fgf8) PMID:20043884
- Tfap2b: involved in, IDA (has input Bmp4; has input Bmp2) PMID:21829553
- Klf17: involved in, IDA PMID:19801974; IBA
- Fubp1: acts upstream of or within, IMP PMID:26095368 | involved in, IBA
- Wt1: acts upstream of or within, IDA PMID:12151099 | involved in, IBA
- Klf16: acts upstream of or within, IDA PMID:11390978 | involved in, IBA
- Onecut3: acts upstream of or within, IDA (has input Foxa2) PMID:11944891; IDA (has input Ttr) PMID:11944891 | involved in, IBA
- Foxs1: involved in, IDA PMID:18288644; IBA
- Nobox: involved in, IEA; IBA; ISO
- Atf3: involved in, IEA; IBA; ISO
- Ar: acts upstream of or within, IMP (regulates transcription by RNA polymerase II) PMID:17332066
- Cdx2: acts upstream of or within, IDA PMID:19796622 | involved in, IBA; IEA
- Maged1: acts upstream of or within, IDA PMID:11084035
- Tada3: involved in, IBA; IEA; ISS; ISO
- Sox17: involved in, IMP (part of cardiogenic plate morphogenesis; part of endodermal cell fate specification; part of embryonic heart tube morphogenesis; part of endodermal cell fate specification; part of embryonic foregut morphogenesis) PMID:21305474
- Nkx2-1: acts upstream of or within, IDA PMID:18632661 | involved in, IBA
- Grhl2: involved in, IEA; ISS; IBA; ISO
- Foxh1: acts upstream of or within, IDA PMID:9702197 | involved in, IEA
- Nr1h4: acts upstream of or within, IGI with Rxra PMID:7760852 | involved in, ISO; IEA
- Cebpg (CCAAT/enhancer binding protein gamma): acts upstream of or within, ISO PMID:16255782 | involved in, IBA
- H1f3: acts upstream of or within, IMP PMID:22701719
- Hnf4a: acts upstream of or within, IGI with Hnf1a PMID:22589549; IMP PMID:22589549 | involved in, IEA; ISO
- Zscan4c: acts upstream of or within, IDA PMID:19796622 | involved in, IBA
- Nkx6-1 (NK6 homeobox 1): acts upstream of or within, IGI with Nkx6-2 (part of spinal cord motor neuron cell fate specification; regulates transcription by RNA polymerase II) PMID:11567614; IMP (part of spinal cord motor neuron cell fate specification; regulates transcription by RNA polymerase II) PMID:11567614; IMP PMID:20081190; ISO PMID:20081190 | involved in, IBA
- Ifnar2: acts upstream of or within, IDA PMID:11154225; IDA PMID:9322767; ISO
- Bcl6: acts upstream of or within, IGI with Cul3 PMID:24863065
- Taf4b: acts upstream of or within, TAS PMID:11557891 | involved in, IEA
- Nkx6-2: acts upstream of or within, IGI with Nkx6-1 (part of spinal cord motor neuron cell fate specification; regulates transcription by RNA polymerase II) PMID:11567614; IMP (part of spinal cord motor neuron cell fate specification; regulates transcription by RNA polymerase II) PMID:11567614; IMP (regulates transcription by RNA polymerase II) PMID:11567614 | involved in, IBA
- Zfp750: involved in, IEA; ISO PMID:37115925
- Gata3 (GATA binding protein 3): acts upstream of or within, IMP (has input Dlx5) PMID:15306564; IMP (has input Hand2) PMID:15306564; IGI with Foxp3 (has input Il5) PMID:18997793; IDA PMID:19796622; 2 more | involved in, IEA
- Sox2: acts upstream of or within, IDA PMID:19796622
- Tfap2a: acts upstream of or within, IDA PMID:15475956
- Hmgn5: acts upstream of or within, IDA PMID:10692437; IMP PMID:21278158
- Nr1h2: acts upstream of or within, IGI with Rxra PMID:7760852
- Ecm1: acts upstream of or within, IMP PMID:21217760
- Ankrd1: acts upstream of or within, IDA PMID:9043061 | involved in, IBA
- Pknox2: acts upstream of or within, IGI with Pbx1 PMID:17049510
- Fosl2: acts upstream of or within, IMP PMID:28566276 | involved in, IEA; IBA
- Dlx2: acts upstream of or within, IGI with Dlx1 (part of forebrain neuron fate commitment; regulates transcription by RNA polymerase II) PMID:17678855; IGI with Dlx1 (regulates transcription by RNA polymerase II) PMID:22920256 | involved in, IBA
- Foxo6: involved in, IMP (has input Crym; has input Grp; occurs in layer of hippocampus) PMID:23222102; IBA
- Mamld1: acts upstream of or within, IMP PMID:23087174 | involved in, IBA
- Rai1 (retinoic acid induced 1): acts upstream of or within, IDA PMID:15746153 | involved in, IBA
- Taf7: acts upstream of or within, IDA PMID:10438527 | involved in, IBA; IEA; ISO
- Nr5a1: acts upstream of or within, IDA PMID:12861022 | involved in, IBA
- Lcorl: acts upstream of or within, IDA PMID:12560079 | involved in, IBA
- Obox4: involved in, IDA PMID:20004198
- Foxe1: involved in, ISS; IBA; IEA; ISO
- Med26: involved in, IEA; ISS; IBA; ISO
- Meiosin (meiosis initiator): involved in, IMP PMID:32032549
- Smad1: acts upstream of or within, IDA PMID:12270938; IDA PMID:14633973 | involved in, IBA
- Epo: acts upstream of or within, IDA PMID:17300687
- Nedd8: acts upstream of or within, IDA PMID:12215427
- Pitx2: acts upstream of or within, IDA PMID:12464179; IGI with Tbx1 PMID:20816801; ISO | involved in, IBA; IEA
- Mitf: acts upstream of or within, IDA PMID:12235125 | involved in, IMP PMID:23207919; IBA
- Pou2f3: involved in, IBA; ISO; IEA
- Gabpa: acts upstream of or within, IDA PMID:15361867 | involved in, IEA; IBA
- Notch2: acts upstream of or within, IMP PMID:25446530 | involved in, IEA
- Yeats2: involved in, IBA; IEA; ISS; ISO
- Alx4: acts upstream of or within, IDA (has input Ncam1) PMID:11696550 | involved in, IBA
- Phox2a (paired-like homeobox 2a): acts upstream of or within, IDA PMID:32094113; ISO PMID:32094113 | involved in, IBA
- Smarcd2: involved in, NAS PMID:11263494; NAS PMID:17920018; NAS PMID:18809673; IBA
- Smarcc2: acts upstream of or within, IMP (part of forebrain neuron fate commitment; occurs in retinal ganglion cell) PMID:23643363 | involved in, NAS PMID:11263494; NAS PMID:17340523; NAS PMID:17920018; NAS PMID:18809673
- Smad4: acts upstream of or within, IDA PMID:12270938 | involved in, IBA
- Abcc9: acts upstream of or within, IMP PMID:11934987
- Brd7: acts upstream of or within, ISO | involved in, NAS PMID:18809673; IBA
- Nrbf2: acts upstream of or within, ISO PMID:10786636
- Cebpd: acts upstream of or within, IDA PMID:18632661 | involved in, IBA
- Pou5f1: involved in, IDA PMID:15047715; IBA
- Tle1 (transducin-like enhancer of split 1): acts upstream of or within, IGI with Barx2 PMID:15528197
- Ucp1: acts upstream of or within, IDA PMID:17670746
- Deaf1: acts upstream of or within, IDA PMID:9860983 | involved in, IBA; IEA
- Crxos: involved in, IDA PMID:20018908; IEA
- Hes6: acts upstream of or within, IMP PMID:10851137; IDA PMID:11959828
- Zfp143 (zinc finger protein 143): involved in, IDA PMID:39708803; IDA PMID:39708805; IBA; IEA
- Nrip1: acts upstream of or within, IDA PMID:19796622 | involved in, IEA
- Actl6b: involved in, NAS PMID:11263494; NAS PMID:17920018; NAS PMID:18809673; NAS PMID:29374058; 1 more
- Rorc: involved in, IDA (part of T-helper 17 cell differentiation) PMID:18164222; IBA
- Irf2: involved in, IMP PMID:28970238; IBA; IEA; ISO PMID:28970238
- Atf2: acts upstream of or within positive effect, IDA PMID:11231009 | involved in, IBA; IEA; ISO
- Atf4: acts upstream of or within, IDA PMID:12749859 | involved in, IDA PMID:12871976; IBA
- Wdr5: involved in, IBA; IEA; ISS; ISO
- Atoh7: involved in, IMP PMID:33712461
- Ets1: acts upstream of or within, IDA PMID:15541767 | involved in, IEA; IBA
- Nfatc1: involved in, IMP PMID:22019888
- Wdr77: acts upstream of or within, IMP (regulates transcription by RNA polymerase II; has input Klkb1) PMID:17032745; IMP (regulates transcription by RNA polymerase II; has input Serpinb5) PMID:17032745; IMP (regulates transcription by RNA polymerase II; has input Spdef) PMID:17032745
- Myocd: acts upstream of or within, IDA (has input Nppa) PMID:14645532
- Meis1: acts upstream of or within, IC PMID:10373562
- Usf2: acts upstream of or within, IDA PMID:7523363 | involved in, IBA
- Rbl2 (RB transcriptional corepressor like 2): involved in, IDA (part of UV-damage excision repair; has input Xpc) PMID:19644500; IMP (part of UV-damage excision repair; has input Xpc) PMID:19644500; IEA
- Irf1: involved in, IBA; IEA; ISO PMID:28894029
- Rora: involved in, IDA (part of T-helper 17 cell differentiation) PMID:18164222; IMP (part of negative regulation of fat cell differentiation) PMID:19324970; IBA
- Ecsit (ECSIT signalling integrator): acts upstream of or within, IDA PMID:14633973
- Mecp2: acts upstream of or within, IMP PMID:16467389
- Med7: acts upstream of or within, ISO | involved in, IEA; IBA
- Bicral: involved in, NAS PMID:29374058
- Pbrm1: involved in, NAS PMID:18809673
- Smarcc1: involved in, NAS PMID:11263494; NAS PMID:17340523; NAS PMID:17920018; NAS PMID:18809673; 1 more
- Pfn1: acts upstream of or within, IGI with Mypop PMID:15615774
- Pparg: acts upstream of or within, IMP (has input Trarg1) PMID:26629404 | involved in, IMP (part of positive regulation of fat cell differentiation) PMID:19324970; ISO; IEA
- Klf5: acts upstream of or within, IMP PMID:23266329 | involved in, IBA
- Tbx1: acts upstream of or within, IGI with Pitx2 PMID:20816801 | involved in, IBA
- Ifrd1: acts upstream of or within, IMP (has input Dlk1) PMID:37603466
- Syk: acts upstream of or within, ISO PMID:23071339
- Ascl2: acts upstream of or within, IDA PMID:19796622; IGI with Snai1 PMID:9676199; IGI with Tcf3 PMID:9676199 | involved in, IEA
- Tcf3: acts upstream of or within, IDA PMID:19796622 | involved in, IBA
- Adnp: involved in, IDA PMID:17222401
- Pdx1: acts upstream of or within, IMP PMID:12972592; IDA (has input Pdx1) PMID:14701942 | involved in, IBA
- Klf13: acts upstream of or within, IDA PMID:10642511 | involved in, IBA
- Vrtn (vertebrae development associated): involved in, ISS; IBA
- Tcf7l2: involved in, IMP PMID:19168596; IBA; IEA; ISO
- Stat5a: acts upstream of or within, IGI with Stat5b (has input Tcrg) PMID:15294943; IDA (has input Ecm1) PMID:21217760; IDA (has input Klf2) PMID:21217760 | involved in, IBA
- Cdc73: acts upstream of or within, IMP PMID:18212049
- Bcl7b: involved in, NAS PMID:18809673; NAS PMID:29374058
- Myt1l: involved in, IDA PMID:24243019; IBA
- Ciao1: acts upstream of or within, TAS PMID:10438340
- Repin1: involved in, IMP PMID:37749079; IBA
- Lbx1: acts upstream of or within, IMP (part of spinal cord association neuron specification; regulates transcription by RNA polymerase II) PMID:12062038 | involved in, IBA
- Foxo3: involved in, IDA PMID:17521387; IBA
- Lcor: acts upstream of or within, IDA PMID:12560079 | involved in, IBA
- Rlf: acts upstream of or within, IMP PMID:25857663 | involved in, IBA
- Ikzf1: acts upstream of or within, IMP PMID:23071339 | involved in, IBA
- Nucks1 (nuclear casein kinase and cyclin-dependent kinase substrate 1): involved in, IC (has input Insr; part of regulation of insulin receptor signaling pathway; part of intracellular glucose homeostasis) PMID:26205492
- Zfp704: acts upstream of or within, IDA PMID:17693064 | involved in, IBA
- Epas1: acts upstream of or within, IGI with Hif1a (part of response to oxidative stress; occurs in fibroblast) PMID:12832481; IDA (part of response to oxidative stress; has input Gpx1) PMID:14608355; IDA (part of response to oxidative stress; has input Cat) PMID:14608355; IDA (part of response to oxidative stress; has input Sod1) PMID:14608355; 2 more | involved in, IBA
- Snai3: acts upstream of or within, IDA (has input Itgb2l) PMID:16735694
- Hes1: acts upstream of or within, IGI with Hey2 PMID:20628571; IGI with Id4 PMID:20628571; IGI with Runx2 PMID:20628571
- Taf3: acts upstream of or within, TAS PMID:11438666
- Ep300: acts upstream of or within, IDA PMID:11567019; IDA PMID:12464179
- Egr1: acts upstream of or within, IDA (part of cellular response to hypoxia; occurs in aortic endothelial cell) PMID:18323529 | involved in, IBA
- Brd9: involved in, NAS PMID:29374058; IBA
- Sra1: acts upstream of or within, ISO PMID:10199399 | involved in, IEA
- Nfe2l1: acts upstream of or within, IMP PMID:22971132; IMP PMID:23702335; IMP PMID:25290918; IDA PMID:25637874; 2 more | involved in, IEA; IBA
- Glis1: acts upstream of or within, IDA PMID:12385751 | involved in, IBA
- Actb: involved in, NAS PMID:11263494; NAS PMID:17340523; NAS PMID:17920018; NAS PMID:18809673; 1 more
- Tfap2c: acts upstream of or within, IDA PMID:15475956
- Abt1: acts upstream of or within, IDA PMID:10648625
- Ddit3: acts upstream of or within, ISO | involved in, ISO
- Tada2a (transcriptional adaptor 2A): involved in, IEA; IBA; ISS; ISO
- Tead4: acts upstream of or within, IMP (has input Eomes) PMID:18083014; IMP (has input Fgfr2) PMID:18083014 | involved in, IBA
- Pou3f2: acts upstream of or within, IDA PMID:15465489 | involved in, IDA PMID:24243019; IEA; IBA
- Tbx2: involved in, IDA (has input Nppa; part of cardiac muscle cell myoblast differentiation; has input Gja5; part of cardiac muscle cell myoblast differentiation) PMID:15459098; IBA
- Epop: involved in, IMP PMID:27863225; IDA PMID:27863226
- Brd4: acts upstream of or within, ISO (part of G1/S transition of mitotic cell cycle)

GO term: regulation of transcription by RNA polymerase II
Any process that modulates the frequency, rate or extent of transcription mediated by RNA polymerase II.
Identifier: GO:0006357
Synonyms: regulation of transcription from Pol II promoter; regulation of transcription from RNA polymerase II promoter
Parent terms: is a regulation of DNA-templated transcription
Regulates: regulates transcription by RNA polymerase II
Child terms with annotated genes: negative regulation of transcription by RNA polymerase II (1014); carbon catabolite regulation of transcription from RNA polymerase II promoter (1); positive regulation of transcription by RNA polymerase II (1350); regulation of transcription initiation by RNA polymerase II (78); regulation of snRNA transcription by RNA polymerase II (3)
